peptide-lysine-N-acetyltransferase activity (GO:0061733)
Danio rerio, FishEnrichr library GO Molecular Function 2018

Set type: genes annotated to a Gene Ontology molecular function

Genes (32):
- atat1 (alpha tubulin acetyltransferase 1)
- dpf1 (double PHD fingers 1)
- dpf2 (double PHD fingers 2)
- dpf2l (D4, zinc and double PHD fingers family 2, like)
- dpf3 (double PHD fingers 3)
- elp4 (elongator acetyltransferase complex subunit 4)
- epc1a (enhancer of polycomb 1a)
- epc1b (enhancer of polycomb 1b)
- epc2 (enhancer of polycomb 2)
- kansl3 (KAT8 regulatory NSL complex subunit 3)
- kat2a (lysine acetyltransferase 2A)
- kat2b (lysine acetyltransferase 2B)
- kat5a (lysine acetyltransferase 5a)
- kat5b (lysine acetyltransferase 5b)
- kat6a (lysine acetyltransferase 6A)
- kat6b (lysine acetyltransferase 6B)
- kat7a (lysine acetyltransferase 7a)
- kat7b (lysine acetyltransferase 7b)
- kat8 (lysine acetyltransferase 8)
- naa60 (N-alpha-acetyltransferase 60, NatF catalytic subunit)
- phf10 (PHD finger protein 10)
- pole3 (polymerase (DNA directed), epsilon 3 (p17 subunit))
- rsf1a (remodeling and spacing factor 1a)
- rsf1b
- tada1 (transcriptional adaptor 1)
- tada2a (transcriptional adaptor 2A)
- tada2b (transcriptional adaptor 2B)
- tada3l (transcriptional adaptor 3 (NGG1 homolog, yeast)-like)
- taf1 (TAF1 RNA polymerase II, TATA box binding protein (TBP)-associated factor)
- taf12 (TAF12 RNA polymerase II, TATA box binding protein (TBP)-associated factor)
- taf6l (TAF6-like RNA polymerase II, p300/CBP-associated factor (PCAF)-associated factor)
- taf9 (TAF9 RNA polymerase II, TATA box binding protein (TBP)-associated factor)
